Organism: Homo sapiens
Source: Harmonizome dataset HMDB Metabolites of Enzymes
Set type: metabolite
Association: protein-metabolite associations by manual literature curation
Measurement: association by literature curation

Genes (34):
LIPE CES1 MOGAT3 CPT1A APOA5 PLB1 PNLIPRP1 APOB LIPC APOC3 DGAT2 LIPG CETP PNPLA4 CPT2 LPL PNLIP APOA1 MGLL APOA4 DGAT1 APOE LIPF CPT1B LIPA
MOGAT1 CEL MTTP PNLIPRP2 CD36 MOGAT2 SLC27A1 P4HB PNPLA3

Gene list: TG(22:4(7Z,10Z,13Z,16Z)/22:6(4Z,7Z,10Z,13Z,16Z,19Z)/o-18:0)
Link: http://www.hmdb.ca/metabolites/HMDB54900
